GOMF_MRNA_METHYLTRANSFERASE_ACTIVITY
Mus musculus, MSigDB 2026.2.Mm, GO molecular function

mRNA methyltransferase activity

Exact source: GO:0008174

Members (13):
- Hpd (4-hydroxyphenylpyruvic acid dioxygenase)
- Mettl1 (methyltransferase 1, tRNA methylguanosine)
- Mettl14 (methyltransferase 14, N6-adenosine-methyltransferase subunit)
- Mettl16 (methyltransferase 16, N6-methyladenosine)
- Mettl3 (methyltransferase 3, N6-adenosine-methyltransferase complex catalytic subunit)
- Mettl8 (methyltransferase 8, methylcytidine)
- Nsun2 (NOL1/NOP2/Sun domain family member 2)
- Nsun4 (NOL1/NOP2/Sun domain family, member 4)
- Pcif1 (phosphorylated CTD interacting factor 1)
- Rnmt (RNA (guanine-7-) methyltransferase)
- Tmt1a (thiol methyltransferase 1A1)
- Tmt1a3 (thiol methyltransferase 1A3)
- Trmt61a (tRNA methyltransferase 61A)
